Gene set: tax1
Species: Homo sapiens
Database: Harmonizome dataset GeneRIF Biological Term Annotations
Set type: biological term
Association: gene-biological term associations from literature-supported statements describing functions of genes
Measurement: association by literature curation

Genes (9):
CDKN1A CDKN1B CIITA CSNK2A1 FHL3 IL21 IL21R NFKB1 SCRIB
